Therapeutic Target Database, successful target

Drugs by highest clinical status
Approved: Cerliponase Alfa (modulator)
Phase 1/2: LX1004

Function: Lysosomal serine protease with tripeptidyl-peptidase I activity. May act as a non-specific lysosomal peptidase which generates tripeptides from the breakdown products produced by lysosomal proteinases. Requires substrates with an unsubstituted N-terminus.
EC number: EC 3.4.14.9
Class: Peptidase
Synonyms: TPP1
Gene: TPP1
Target: Tripeptidyl-peptidase I (TPP1)
